# RP11-519G16.3

Organism: Homo sapiens
Source: miEAA, NPInter mature

microRNAs (1):
- hsa-miR-106a-3p
